Gene set: PMC1236696__F1
Species: Homo sapiens
Database: Harmonizome dataset PFOCR Pathway Figure Associations 2023
Description: IKK/NFKB signaling pathways (Pathway Figure Optical Character Recognition, )
Study: PMC1236696
Link: https://pfocr.wikipathways.org/figures/PMC1236696__F1.html
Set type: pathway

Genes (7):
VCAM1 IRF3 RELB LTBR IL1B ICAM1 RXRA
